MP:0000106 abnormal basisphenoid bone morphology
Mus musculus, Enrichr library MGI Mammalian Phenotype 2017

Set type: genes associated with a phenotype

Genes (19):
Bmp7, Bmper, Disp1, Dlx2, Dlx5, Dlx6, Ednra, Eya1, Fgfr1, Fgfr2, Gli2, Gli3, Hoxa2, Ltbp3, Nkx3-2, Otx2, Ptch1, Sp3, Zeb1
